Organism: Homo sapiens
Source: miEAA, NPInter mature

microRNAs (1):
- hsa-miR-151a-3p

microRNA set: EMB
